Organism: Homo sapiens
Source: DGIdb

Targets (4):
- IFNAR1 (interferon alpha and beta receptor subunit 1): positive modulator; ChEMBL
- JAK2 (Janus kinase 2): PharmGKB
- IFNAR2 (interferon alpha and beta receptor subunit 2): positive modulator; ChEMBL
- IFNA2 (interferon alpha 2): TTD

Compound: ROPEGINTERFERON ALFA-2B
